GO term: anterior commissure morphogenesis
Species: Macaca mulatta
Database: Gene Ontology annotations
Description: Generation of a long process of a CNS neuron, that carries efferent (outgoing) action potentials from the cell body in one half of the cerebral cortex towards target cells in the contralateral half. This axonal process is a member of those that make up the anterior commissure, a small midline fiber tract that lies at the anterior end of the corpus callosum.
Identifier: GO:0021960
Parent terms: is a central nervous system projection neuron axonogenesis; part of telencephalon development
Aspect: biological process
Evidence codes: IEA electronic annotation

Genes annotated directly (2):
- DRAXIN (dorsal inhibitory axon guidance protein): involved in, IEA
- NFIB (nuclear factor I B): involved in, IEA
